Disease: Adenocarcinoma, metastatic
Species: Homo sapiens
Database: DisGeNET, all sources
UMLS: C0334277
Class: Neoplastic Process

Score below 0.1, mostly text-mined (31):
EGFR TTF1 SMUG1 GATA3 NKX2-1 ALB ALK BRAF TNFRSF8 CDKN2A CEACAM5 EGF ERBB2 FOLH1 FOLR1 HSPA5 IL6 KRAS SMAD4 MYC NTS PIP FSCN1 TP53 NAPSA
ZEB2 SATB2 CD274 UGT1A1 MIR200B H3P10
